# Golgi cis cisterna membrane

Organism: Caenorhabditis elegans
Source: Gene Ontology annotations
Aspect: cellular component
Evidence codes: IBA biological aspect of ancestor; IDA direct assay

The lipid bilayer surrounding any of the thin, flattened compartments that form the cis portion of the Golgi complex.

Genes annotated directly (2):
- pst-2 (Adenosine 3'-phospho 5'-phosphosulfate transporter 2): located in, IDA PMID:20529843
- slc-30A5 (Proton-coupled zinc antiporter SLC30A5): is active in, IBA

Identifier: GO:1990674
Synonyms: cis-Golgi cisterna membrane; Golgi apparatus cis cisterna membrane
Parent terms: is a Golgi cisterna membrane; part of Golgi cis cisterna
